GAD Gene-Disease Associations
Organism: Homo sapiens
Source: Harmonizome
Gene-disease associations curated from genetic association studies

## hepatitis b, chronic; remission, spontaneous
disease cluster belonging to disease group infection (Genetic Association Database)
Genes: HLA-A, HLA-B, HLA-DRB1

## azathioprine tolerance
disease cluster belonging to disease group pharmacogenomic (Genetic Association Database)
Genes: ITPA

## ulcer, duodenal
disease cluster belonging to disease group other (Genetic Association Database)
Genes: NOS3

## epilepsies, partial; epilepsy, generalized; seizures, febrile
disease cluster belonging to disease group neurological (Genetic Association Database)
Genes: SCN1A

## adrenal cortex diseases; myxoma
disease cluster belonging to disease group unknown (Genetic Association Database)
Genes: PRKAR1A

## warfarin maintenance dose
disease cluster belonging to disease group pharmacogenomic (Genetic Association Database)
Genes: CACNA1C, CYP2C9, CYP4F2, VKORC1

## hemoglobin disorders
disease cluster belonging to disease group hematological (Genetic Association Database)
Genes: HBA1, HBB

## low birthweight
Smaller than normal size according to sex and gestational age related norms, defined as a weight below the 10th percentile for the gestational age. (Human Phenotype Ontology, HP_0001518)
Genes: IGF1

## irinotecan toxicity
disease cluster belonging to disease group pharmacogenomic (Genetic Association Database)
Genes: UGT1A1

## gelatinous droplike corneal dystrophy
Gelatinous drop-like corneal dystrophy (GDCD) is a form of superficial corneal dystrophy characterized by multiple prominent milky-white gelatinous nodules beneath the corneal epithelium, and marked visual impairment. (Orphanet Rare Disease Ontology, Orphanet_98957)
Genes: TACSTD2

## nemaline myopathy
A congenital structural myopathy characterized by generally non-progressive muscle weakness of varying severity; certain muscle fibers show the presence of rod-like structures called nemaline bodies. (Human Disease Ontology, DOID_3191)
Genes: TPM1, TPM3, TPMT

## periodontal diseases
Genes: CXCR2, IL10, IL1A, IL1B, IL1RN, IL6

## osteogenesis imperfecta
An osteochondrodysplasia that has_material_basis_in a deficiency in type-I collagen which results_in brittle bones and defective connective tissue. (Human Disease Ontology, DOID_12347)
Genes: COL1A1, COL1A2

## suicide; depression
disease cluster belonging to disease group psych (Genetic Association Database)
Genes: HTR2A

## major mood disorders: bipolar, major depression
disease cluster belonging to disease group psych (Genetic Association Database)
Genes: PBRM1

## diabetic neuropathy
Genes: APOB, CAT, NOS1, NOS2, NOS3

## brain injuries; fatigue; sleep disorders
disease cluster belonging to disease group neurological (Genetic Association Database)
Genes: APOE

## small for gestational age
Smaller than normal size according to sex and gestational age related norms, defined as a weight below the 10th percentile for the gestational age. (Human Phenotype Ontology, HP_0001518)
Genes: IGF1, IL10, IL13, IL4, IL5, TGFB1

## purpura, thrombotic thrombocytopenic
Genes: F13A1

## graft occlusion, atherosclerotic
disease cluster belonging to disease group immune (Genetic Association Database)
Genes: PAFAH1B1

## hemochromatosis; hyperthyroidism; hypothyroidism
disease cluster belonging to disease group hematological (Genetic Association Database)
Genes: HFE

## hepatitis b; graves' disease; thyroiditis, hashimoto's
disease cluster belonging to disease group infection (Genetic Association Database)
Genes: PTPRC

## asthma in men
disease cluster belonging to disease group immune (Genetic Association Database)
Genes: IL1B

## myocardial infarction; brain infarction
disease cluster belonging to disease group cardiovascular (Genetic Association Database)
Genes: CBS, MS4A1, MTHFR

## hypertension(c14.907.489)/genetics; (c23.550.291.687.500)
disease cluster belonging to disease group cardiovascular (Genetic Association Database)
Genes: LPL

## bipolar disorder ; mood disorders
disease cluster belonging to disease group unknown (Genetic Association Database)
Genes: MMP9

## ulcerative colitis; asthma
disease cluster belonging to disease group immune (Genetic Association Database)
Genes: LTA, NFKBIL1

## graft acceptance, liver
disease cluster belonging to disease group immune (Genetic Association Database)
Genes: HLA-DPB1, HLA-DQB1, HLA-DRB1

## alcoholism; substance withdrawal syndrome
disease cluster belonging to disease group chemdependency (Genetic Association Database)
Genes: APOE, AR, HTR1A, HTR2A, SLC6A4

## nonfatal myocardial infarction.
disease cluster belonging to disease group cardiovascular (Genetic Association Database)
Genes: F13A1

